Regulator: SS18L1 (SS18L1 subunit of BAF chromatin remodeling complex)
Organism: Homo sapiens
Source: RegNetwork

Targets (5):
- CREBBP (CREB binding lysine acetyltransferase)
- EP300 (EP300 lysine acetyltransferase)
- RFX6 (regulatory factor X6)
- SF3B4 (splicing factor 3b subunit 4)
- SS18L1 (SS18L1 subunit of BAF chromatin remodeling complex)
